# infertility

Organism: Mus musculus
Source: Rat Genome Database disease ontology annotations
Further genes annotated only to more specific terms: 383
Evidence codes: IAGP association of genotype and phenotype; IMP mutant phenotype; ISO sequence orthology

A reduced or absent capacity to reproduce.

Genes annotated directly (21):
- Adam7 (a disintegrin and metallopeptidase domain 7): IMP PMID:26246218
- Adgrg2 (adhesion G protein-coupled receptor G2): ISO from ClinVar PMID:25741868
- Atm (ataxia telangiectasia mutated): ISO PMID:27895165; ISO PMID:28007901
- Brca2 (breast cancer 2, early onset): ISO PMID:12754522
- Ccdc39 (coiled-coil domain containing 39): ISO from ClinVar PMID:16199547
- Cdc23 (CDC23 cell division cycle 23): IAGP from MouseDO
- Cdkn1b (cyclin dependent kinase inhibitor 1B): ISO PMID:30893315
- Cftr (CF transmembrane conductance regulator): ISO from ClinVar PMID:10439967
- Csf1r (colony stimulating factor 1 receptor): ISO PMID:30249809
- Dicer1 (dicer 1, ribonuclease type III): IMP PMID:25525274
- Dnaaf11 (dynein axonemal assembly factor 11): ISO from ClinVar PMID:28492532
- Dnah11 (dynein, axonemal, heavy chain 11): ISO from ClinVar PMID:25741868
- Ehmt2 (euchromatic histone lysine N-methyltransferase 2): ISO from CTD PMID:25975992
- Esr1 (estrogen receptor 1 (alpha)): ISO PMID:24506075
- Fanca (Fanconi anemia, complementation group A): IMP PMID:10915769
- Fgfr1 (fibroblast growth factor receptor 1): ISO from ClinVar PMID:25741868
- Kl (klotho): ISO from CTD PMID:9363890
- Lepr (leptin receptor): ISO from CTD PMID:15093691 | treatment, IMP PMID:16284652
- Nphp4 (nephronophthisis 4 (juvenile) homolog (human)): ISO from ClinVar PMID:12205563
- Ptger2 (prostaglandin E receptor 2 (subtype EP2)): ISO from CTD PMID:10359563
- Ttc19 (tetratricopeptide repeat domain 19): ISO from CTD PMID:21278747

Identifier: DOID:5223
Synonyms: male and female infertility; reproductive sterility; sterility; sub-fertility; subfertility
Parent terms: is a female reproductive system disease; is a male reproductive system disease
Child terms with annotated genes: male infertility (329); Female Infertility (71)
